Organism: Homo sapiens
Source: Enrichr library Rummagene signatures
Set type: gene sets mined from supplementary tables of open-access papers
Resource: https://rummagene.com/

Labelled up (109):
BNC2, FZD2, DNAJC18, IFIT1, LURAP1L, C1S, FIG4, BANP, PARP14, SVEP1, SIX1, TMEM134, THSD4, ARHGAP20, RUNX1T1, CTHRC1, MED9, APOL2, SLC68A1, OLFML3, HDHD3, ELAC1, IFIT3, ADAM33, SYNRG,
TRIM66, PIP4P1, CENPI, TINF2, ARHGEF9, SRSF8, GAS1, TBC1D22B, LGALS3, GPNMB, SAP30L, MTARC2, NRP2, EPHA4, UBAP1L, FAM222B, SOX13, GEM, NEMP1, APOL3, PRMT9, PRMT3, STAT2, TDRD3, C5AR1,
GALNT12, ZFP90, LYRM9, NPR2, CCDC71L, FBF1, DVL2, ADM, APOL1, PRX, PYHIN1, EPHB3, GALC, S1PR2, ACAD10, APOL4, SLC33A1, ABHD4, RNF208, BCL7C, TNS3, GABBR1, TCP11L2, CTSK, PPFIBP2,
RNF169, CUL9, FOS, CLCN7, WHAMM, SIAH2, SGPL1, ANGPTL2, C1R, GJA1, WDR90, PPP1R3B, POU6F1, DCN, MNDA, DOCK11, MTURN, GPC6, FBXL7, SULF1, FAP, PEAR1, NRXN3, MME, IFIT1B,
PDGFRA, TNFAIP8, SLIT2, SPIN1, SAXO6, IFI44, CEACAM19, RASSF9, SYNE3

Gene set: PMC5895844-41514 2018 23 MOESM4 ESM.xlsx-identification Of SASP factors-SIPS Vs Q Down And SIPS1201 Vs SIPS Up
Study: PMC5895844
